GO0006706 steroid catabolic process
Homo sapiens, miEAA, miRWalk GO mature

microRNAs (4):
- hsa-let-7b-5p
- hsa-miR-148b-3p
- hsa-miR-26b-5p
- hsa-miR-27b-3p
